Organism: Homo sapiens
Source: Gene Ontology annotations
Aspect: molecular function
Evidence codes: IBA biological aspect of ancestor; IDA direct assay; IEA electronic annotation; ISS sequence or structural similarity

Genes annotated directly (1):
- MIOX: enables, IDA PMID:18364358; IEA; ISS; IBA

GO term: inositol oxygenase activity
Catalysis of the reaction: myo-inositol + O2 = D-glucuronate + H2O + H+.
Identifier: GO:0050113
Synonyms: myo-inositol oxygenase activity
Parent terms: is a monooxygenase activity; is a oxidoreductase activity, acting on single donors with incorporation of molecular oxygen
